Organism: Homo sapiens
Source: miEAA, MNDR precursor

microRNAs (2):
hsa-mir-204 hsa-let-7b

microRNA set: Peripheral nerve sheath neoplasm
